Organism: Sus scrofa
Source: Gene Ontology annotations
Aspect: biological process
Evidence codes: IBA biological aspect of ancestor; IEA electronic annotation; ISS sequence or structural similarity

Genes annotated directly (3):
- CARTPT (CART prepropeptide): involved in, IEA; ISS
- GCG (glucagon): involved in, IBA
- GCKR (glucokinase regulator): involved in, IBA

Genes annotated directly: involved in, IEA (12):
NR1D1 PIK3R1 ARRB1 NR1H4 ATF2 LRRC8D PIK3R2 NGFR FOXK1 FOXK2 LRRC8A HIF1A

Genes annotated directly: involved in, IEA; IBA (4):
- HK1 (hexokinase 1)
- HKDC1 (hexokinase domain containing 1)
- HK3 (hexokinase 3)
- HK2 (hexokinase 2)

Further genes annotated to more specific terms (24):
FSHB, ERN1, PRKAA1, OGT, RPTOR, UCP2, PTPRN, SLC12A7, PRKAA2, KCNB1, SOX4, PCK1, USF1, GPER1, MLXIPL, MIR320, KAT5, PTPRN2, RAB11FIP2, AGER, CYP7A1, USF2, FSHR, RACK1

GO term: intracellular glucose homeostasis
A homeostatic process involved in the maintenance of a steady state level of glucose within a cell.
Identifier: GO:0001678
Synonyms: cell glucose homeostasis; cellular glucose homeostasis
Parent terms: is a glucose homeostasis; is a intracellular chemical homeostasis
Child terms with annotated genes: cellular response to glucose stimulus (24)
